Organism: Homo sapiens
Source: Enrichr library ARCHS4 TFs Coexp
Set type: genes whose expression correlates most with the named gene across public RNA-seq samples
Resource: http://amp.pharm.mssm.edu/archs4

Genes (299):
ABLIM2, ABRA, ACTA1, ACTN2, ADAM22, ADCY1, ADGRF5P1, ADPRHL1, ADSS1, AGAP2, AGBL1, AGL, AKAP11, ALPK3, AMPD1, ANK2, ANKRD2, ANKRD23, APBA1, APC, APOBEC2, ART1, ART3, ASB10, ASB11,
ASB14, ASB2, ASB5, ATP1A2, ATP1B1, ATP1B4, ATP2A1, ATP2A2, ATP2B2, ATP8A1, ATP9A, BHLHE22, BICRAL, BIN1, BTBD1, C10orf71, CA3, CACNA1S, CACNA2D1, CACNB1, CACNB4, CACNG1, CADM2, CALM1, CAMK2A,
CAMSAP2, CAND2, CAP2, CAPN3, CASQ1, CASQ2, CAV3, CELF2, CES4A, CFL2, CH17-472G23.4, CHL1, CHN1, CHRNB1, CHRNG, CKM, CKMT2, CLCN1, CLCN4, CMYA5, COQ8A, CORO6, COX6A2, COX7A1, CRKL,
CSRNP3, CSRP3, CTNNA3, CTXN3, DCAF6, DCLK1, DDN, DES, DGKI, DHRS7C, DLG2, DLGAP1, DMD, DNAJC6, DNM3, DSCAM, DUSP13B, DUSP29, ENO3, EPHA5, FBP2, FBXO40, FBXW7, FGF12, FHL1,
FITM1, FUT9, FXYD1, GABRA4, GPD1L, GRIA2, GRIN2A, GRIN2B, GRM5, GUCY1A2, HERC1, HHATL, HIGD1AP17, HIVEP2, HJV, HRC, HSPB3, HSPB8, IDS, JPH1, JPH2, KALRN, KCNA2, KCNC2, KCNJ12,
KCNQ5, KCNS2, KIAA1549L, KIF1B, KIF5A, KLHL31, KLHL38, KLHL40, KLHL41, LDB3, LMOD2, LONRF2, LRRC14B, LRRC2, LRRC30, LRRC39, LRRC7, LRRTM2, LYG2, MAF, MB, MMP16, MPPED1, MSS51, MYADML2,
MYBPC1, MYBPC2, MYF6, MYH2, MYH7, MYL1, MYL11, MYL2, MYL3, MYLK2, MYO18A, MYO18B, MYO5A, MYOM1, MYOM2, MYOM3, MYOT, MYOZ1, MYOZ2, MYOZ3, MYPN, MYT1L, NAPB, NCAM1, NDUFS1,
NEB, NEXMIF, NOL11, NRAP, NT5C1A, NUDT3, NXPH2, OBSCN, OPCML, PAFAH1B1, PDE4DIP, PDLIM3, PEBP4, PERM1, PEX5L, PFKM, PGAM2, PHF24, PKIA, PLCXD2, PLPP7, PLXNA4, PPDPFL, PPM1L, PPP1R3A,
PPP1R3C, PPP2R5E, PPP3CB, PRKAA2, PRKACB, PRKAG3, PRKCB, PRKCE, PTPRD, PYGM, R3HDM1, RBFOX1, RBM24, RP11-312B8.2, RP11-432B6.1, RP11-707M1.1, RP11-766F14.2, RP3-403A15.5, RPL3L, RPL7P17, RPL7P3, RUFY3, RYR1, SATB2, SCN1B,
SCN2A, SCN4A, SCN8A, SEMA6C, SGCA, SGCD, SGCG, SH3GL2, SHISA4, SLC25A12, SLC25A4, SLC68A2P, SLC6A1, SLC8A1, SLN, SMCO1, SMPX, SMTNL1, SMTNL2, SMYD1, SNAP25, SNAP91, SP4, SPEG, SRL,
ST6GAL1, STAC3, STYXL2, SV2B, SVIL, SYNDIG1, SYNPO, SYNPO2, SYPL2, SYT1, SYT16, TCAP, TCF4, THRA, TMEM38A, TMOD2, TMOD4, TNNC1, TNNC2, TNNI1, TNNI2, TNNT1, TNNT3, TNPO1P2, TNPO1P3,
TPM2, TRAK1, TRDN, TRIM2, TRIM54, TTLL7, TTN, TXLNB, UBR3, UCP3, UNC45B, USP13, UVRAG, VGLL2, VSNL1, WI2-1896O14.1, XIRP1, XIRP2, YWHAG, ZBTB18, ZDHHC8BP, ZNF106, ZNF365, ZYG11B

Set: MEF2C human tf ARCHS4 coexpression
